Organism: Macaca mulatta
Source: Gene Ontology annotations
Aspect: molecular function
Evidence codes: IEA electronic annotation

Genes annotated directly (3):
- CITED1 (Cbp/p300 interacting transactivator with Glu/Asp rich carboxy-terminal domain 1): enables, IEA
- HDAC3 (histone deacetylase 3): enables, IEA
- HDAC2 (histone deacetylase 2): enables, IEA

Further genes annotated to more specific terms (2):
- HDAC1 (histone deacetylase 1)
- SIRT1 (sirtuin 1)

GO term: protein decrotonylase activity
Catalysis of the reaction: H2O + N6-(2E)-butenoyl-L-lysyl-[protein] = (2E)-2-butenoate + L-lysyl-[protein].
Identifier: GO:0160008
Parent terms: is a hydrolase activity, acting on carbon-nitrogen (but not peptide) bonds, in linear amides
Child terms with annotated genes: histone decrotonylase activity (5)
